# positive regulation of fatty acid biosynthetic process

Organism: Sus scrofa
Source: Gene Ontology annotations
Aspect: biological process
Evidence codes: IDA direct assay; IEA electronic annotation

Any process that activates or increases the frequency, rate or extent of the chemical reactions and pathways resulting in the formation of fatty acids.

Genes annotated directly (1):
- INS (insulin): involved in, IDA PMID:14677856

Genes annotated directly: involved in, IEA (10):
- APOA4 (apolipoprotein A4)
- APOA5 (apolipoprotein A5)
- ELOVL5 (ELOVL fatty acid elongase 5)
- GPIHBP1 (glycosylphosphatidylinositol anchored high density lipoprotein binding protein 1)
- KAT2B (lysine acetyltransferase 2B)
- LPGAT1 (lysophosphatidylglycerol acyltransferase 1)
- MID1IP1 (MID1 interacting protein 1)
- MLXIPL (MLX interacting protein like)
- SIRT2 (sirtuin 2)
- SLC45A3 (solute carrier family 45 member 3)

Further genes annotated to more specific terms (7):
ABCD1, ABCD2, CD74, PLA2G3, PLAA, PPARG, PTGS2

Identifier: GO:0045723
Synonyms: positive regulation of fatty acid anabolism; positive regulation of fatty acid biosynthesis; positive regulation of fatty acid formation; positive regulation of fatty acid synthesis; up regulation of fatty acid biosynthetic process; up-regulation of fatty acid biosynthetic process
Parent terms: is a regulation of fatty acid biosynthetic process; is a positive regulation of fatty acid metabolic process; is a positive regulation of lipid biosynthetic process
Regulates: positively regulates fatty acid biosynthetic process
Child terms with annotated genes: positive regulation of unsaturated fatty acid biosynthetic process (7)
